Organism: Mus musculus
Source: DIANA-TarBase v9

Targets supported by HITS-CLIP (3):
Dnajc14, Snap29, Trp53inp1

microRNA: mmu-miR-1936
